Organism: Rattus norvegicus
Source: Gene Ontology annotations
Aspect: biological process
Evidence codes: ISO sequence orthology; ISS sequence or structural similarity

Genes annotated directly (1):
- Cd24 (CD24 molecule): involved in, ISS; ISO

GO term: B cell receptor transport into membrane raft
The directed movement of a B cell receptor into a membrane raft.
Identifier: GO:0032597
Synonyms: B cell receptor translocation into membrane raft; B cell receptor transport into lipid raft; BCR translocation into membrane raft; BCR transport into membrane raft
Parent terms: is a B cell receptor transport within lipid bilayer; is a protein transport into membrane raft
